AGAP3
Homo sapiens, miEAA, miRTarBase mature

microRNAs (2):
hsa-miR-149-5p, hsa-miR-652-3p
